Organism: Danio rerio
Source: Gene Ontology annotations
Aspect: biological process
Evidence codes: IDA direct assay

Genes annotated directly (1):
- plcb3 (phospholipase C, beta 3 (phosphatidylinositol-specific)): acts upstream of or within, IDA PMID:22674805

GO term: negative regulation of calcium ion import
Any process that decreases the rate, frequency, or extent of the directed movement of calcium ions into a cell or organelle.
Identifier: GO:0090281
Parent terms: is a negative regulation of calcium ion transport; is a regulation of calcium ion import
Regulates: negatively regulates calcium ion import
